# positive regulation of RNA splicing

Organism: Drosophila melanogaster
Source: Gene Ontology annotations
Aspect: biological process
Evidence codes: IDA direct assay; IMP mutant phenotype

Any process that activates or increases the frequency, rate or extent of RNA splicing.

Genes annotated directly (2):
- barc (barricade): involved in, IMP PMID:28935704
- ps (pasilla): involved in, IDA PMID:28525754

Further genes annotated to more specific terms (3):
- Hrb27C (Heterogeneous nuclear ribonucleoprotein at 27C)
- Hrb87F (Heterogeneous nuclear ribonucleoprotein at 87F)
- Hrb98DE (Heterogeneous nuclear ribonucleoprotein at 98DE)

Identifier: GO:0033120
Parent terms: is a positive regulation of gene expression; is a regulation of RNA splicing
Regulates: positively regulates RNA splicing
Child terms with annotated genes: positive regulation of mRNA splicing, via spliceosome (3)
